# Oxoadipate dehydrogenase complex subunits

Organism: Homo sapiens
Source: HGNC gene groups

References: PMID:38963492, PMID:32695416, PMID:29191460, PMID:33511099.

Members (3):
- DHTKD1 (dehydrogenase E1 and transketolase domain containing 1)
- DLD (dihydrolipoamide dehydrogenase)
- DLST (dihydrolipoamide S-succinyltransferase)

Identifier: HGNC group 3647
Parent terms: subgroup of Alpha-keto acid dehydrogenase complexes
